Organism: Saccharomyces cerevisiae S288C
Source: Gene Ontology annotations
Aspect: biological process
Further genes annotated only to more specific terms: 389
Evidence codes: IBA biological aspect of ancestor; IDA direct assay; IEA electronic annotation; IGI genetic interaction; IMP mutant phenotype; IPI physical interaction; ISA sequence alignment; ISS sequence or structural similarity; NAS non-traceable author statement

Genes annotated directly (93):
- ACT1 (actin): involved in, NAS PMID:10952318; NAS PMID:24034246
- ARG56 (bifunctional acetylglutamate kinase/N-acetyl-gamma-glutamyl-phosphate reductase): involved in, IMP PMID:15486299
- ARP4 (Arp4p): involved in, NAS PMID:10952318; NAS PMID:24034246; IMP PMID:8598290
- ARP5 (actin-related protein ARP5): involved in, NAS PMID:10952318; IBA
- ARP6 (Arp6p): involved in, NAS PMID:24034246
- ARP7 (Arp7p): involved in, IMP PMID:9844636
- ARP8 (Arp8p): involved in, NAS PMID:10952318; IBA
- ARP9 (Arp9p): involved in, IMP PMID:9844636
- BAS1 (Bas1p): involved in, IBA; IEA
- BDF1 (chromatin-binding protein BDF1): involved in, NAS PMID:24034246; IBA
- BDP1: acts upstream of or within, IDA PMID:11161782
- BUD14 (protein phosphatase regulator BUD14): involved in, IDA PMID:15601868; IMP PMID:15601868
- CDC28 (cyclin-dependent serine/threonine-protein kinase CDC28): involved in, IMP PMID:8319908; IEA
- CHS5 (Chs5p): involved in, IDA PMID:17000877
- CLB5 (B-type cyclin CLB5): involved in, IMP PMID:8319908
- CLB6 (B-type cyclin CLB6): involved in, IMP PMID:8319908
- DLS1 (Dls1p): involved in, NAS PMID:17491017
- DPB4 (DNA polymerase epsilon noncatalytic subunit): involved in, NAS PMID:17491017
- ECM5 (Ecm5p): involved in, NAS PMID:23878396
- FHL1 (Fhl1p): involved in, IEA; IBA
- HAP2: involved in, NAS PMID:16278450; IEA
- HAP3 (Hap3p): involved in, NAS PMID:16278450; IEA
- HAP4: involved in, NAS PMID:16278450; IEA
- HAP5 (Hap5p): involved in, NAS PMID:16278450
- HHF1 (histone H4): involved in, NAS PMID:16239141
- HHF2 (histone H4): involved in, NAS PMID:16239141
- HHO1 (histone H1): involved in, IMP PMID:11574687
- HHT1 (histone H3): involved in, NAS PMID:16239141
- HHT2 (histone H3): involved in, NAS PMID:16239141
- HOS2 (histone deacetylase HOS2): involved in, IMP PMID:19379692; IEA
- HTB1 (histone H2B): involved in, NAS PMID:16239141
- HTB2 (histone H2B): involved in, NAS PMID:16239141
- HTZ1 (histone H2AZ): involved in, NAS PMID:16239141
- HYM1 (Hym1p): involved in, IMP PMID:12972564
- IES1 (Ies1p): involved in, NAS PMID:10952318
- IES2 (Ies2p): involved in, NAS PMID:10952318
- IES3 (Ies3p): involved in, NAS PMID:10952318
- IES4 (Ies4p): involved in, NAS PMID:10952318
- IES5 (Ies5p): involved in, NAS PMID:10952318
- IES6 (Ies6p): involved in, NAS PMID:10952318
- INO80 (chromatin-remodeling ATPase INO80): involved in, NAS PMID:10952318
- IOC2 (Ioc2p): involved in, NAS PMID:16468993
- IOC3 (Ioc3p): involved in, NAS PMID:16468993
- IOC4 (Ioc4p): involved in, NAS PMID:16468993
- ISW1 (chromatin-remodeling ATPase ISW1): involved in, NAS PMID:16468993
- ISW2 (DNA translocase): involved in, NAS PMID:17491017; IEA
- ITC1 (Itc1p): involved in, NAS PMID:17491017
- LEU3 (leucine-responsive transcriptional regulator LEU3): involved in, IEA; IBA
- MAL33: involved in, IEA; ISS PMID:10447589
- MAL63: involved in, IDA PMID:10447589; IMP PMID:10447589; IMP PMID:3058330; IEA
- MBP1: involved in, NAS PMID:8372350
- MHR1 (mitochondrial 54S ribosomal protein mL67 MHR1): involved in, IPI with GAL4 PMID:9736700
- MLP2 (Mlp2p): involved in, IGI with MLP1 PMID:15692572
- NHP10 (Nhp10p): involved in, NAS PMID:10952318
- OAF1: involved in, IDA PMID:12748191; IEA
- OTU1 (ubiquitin-specific protease OTU1): involved in, IMP PMID:15755922
- PCL9 (Pcl9p): involved in, IDA PMID:19823668
- PHO85 (cyclin-dependent serine/threonine-protein kinase PHO85): involved in, IDA PMID:19823668; IEA
- PIP2: involved in, IDA PMID:12748191; IEA
- RPD3 (histone deacetylase RPD3): involved in, NAS PMID:23878396; IEA
- RSC3 (Rsc3p): involved in, IMP PMID:11336698; IEA
- RSC30 (Rsc30p): involved in, IMP PMID:11336698; IEA
- RSC8 (Rsc8p): involved in, IMP PMID:10329629; IEA
- RSC9 (Rsc9p): involved in, IDA PMID:11931764; IEA
- RSF2 (Rsf2p): involved in, IMP PMID:16208474
- RVB1 (RuvB family ATP-dependent DNA helicase pontin): involved in, NAS PMID:10952318; NAS PMID:24034246
- RVB2 (RuvB family ATP-dependent DNA helicase reptin): involved in, NAS PMID:10952318; NAS PMID:24034246
- SEF1 (Sef1p): involved in, IEA; IBA
- SET2 (histone methyltransferase SET2): involved in, IDA PMID:11839797; IMP PMID:11839797; IEA; IBA
- SET3 (histone-binding protein SET3): involved in, IMP PMID:19379692; IBA
- SIF2 (Sif2p): involved in, IMP PMID:19379692
- SNT1 (Snt1p): involved in, IMP PMID:19379692; IEA
- SNT2 (DNA-binding E3 ubiquitin-protein ligase SNT2): involved in, NAS PMID:23878396; IEA
- SPP1 (Spp1p): involved in, IMP PMID:11687631
- SPT2 (Spt2p): involved in, IMP PMID:26109053
- SPT4: involved in, IMP PMID:9450930; IEA
- STH1 (RSC chromatin remodeling complex ATPase subunit STH1): involved in, IMP PMID:10320476; IMP PMID:10329629
- SWC3 (Swc3p): involved in, NAS PMID:24034246
- SWC4 (Swc4p): involved in, NAS PMID:24034246
- SWC5 (Swc5p): involved in, NAS PMID:24034246
- SWC7 (Swc7p): involved in, NAS PMID:24034246
- SWD1 (COMPASS subunit protein SWD1): involved in, IMP PMID:11687631
- SWI4 (SBF complex DNA-binding subunit SWI4): involved in, IMP PMID:18268013
- SWI6 (transcriptional regulator SWI6): involved in, IMP PMID:18268013; NAS PMID:8372350
- SWR1 (chromatin-remodeling protein SWR1): involved in, NAS PMID:24034246
- TAF14 (TATA-binding protein-associated factor TAF14): involved in, NAS PMID:10952318; IDA PMID:14749386; IEA
- TFG1: involved in, IDA PMID:14749386
- TFG2: involved in, IDA PMID:14749386
- VHR2 (Vhr2p): involved in, IMP PMID:11342098
- VPS71 (Vps71p): involved in, NAS PMID:24034246
- VPS72 (Vps72p): involved in, NAS PMID:24034246
- YAF9 (YEATS domain-containing protein YAF9): involved in, NAS PMID:24034246; IEA
- YPR196W: involved in, IEA; ISA PMID:20471265

Genes annotated directly: involved in, IEA (122):
CAT8, CIN5, EDS1, PUL4, STB4, STB5, HOS1, HCM1, SNF2, FKH2, CEP3, ARO80, UME6, SAS3, SRD1, PDR8, CHA4, MET28, MAL13, SAS2, YKL222C, GAL4, COM2, NOT3, UGA3,
LYS14, GAT2, DAL80, YLR278C, DAL81, HDA1, PDR3, EAF7, GCN4, TBS1, PDR1, SIP4, OAF3, RDS1, GAT4, ASH1, ECM23, SUT2, HMS2, RGT1, YAP7, TEC1, SFL1, HAA1, FKH1,
YJL206C, STE12, MGA1, EAF3, YAP3, POL5, YAP5, RFX1, CTK1, CST6, TEA1, GLN3, YLL054C, ARR1, URC2, SOH1, YRM1, TOS8, YHP1, RDS2, PUT3, SKN7, CAD1, TFB4, YRR1,
GSM1, HMRA1, NDT80, SWI3, HOS3, SUB1, CUP2, CDC36, CUP9, GAL11, PHO2, YAP6, GAT3, ECM22, MIG1, ACA1, TOG1, NOT5, YOX1, MIG2, HAC1, SKO1, ZNF1, SIN3, GAT1,
SAS5, CTR9, UPC2, SUT1, ASG1, WAR1, HAP1, HSF1, PPR1, ESA1, YAP1, MAC1, THI2, RDR1, GZF3, ARG81, HAL9, MIG3, HIR1, ERT1, HIR2, SGV1

Genes annotated directly: involved in, IBA (18):
- HAT2 (Hat2p)
- HMT1 (protein-arginine omega-N methyltransferase HMT1)
- HSL7 (protein arginine N-methyltransferase)
- JHD2 (histone demethylase)
- MSI1 (Msi1p)
- NSI1 (Nsi1p)
- PHO23 (Pho23p)
- PZF1 (Pzf1p)
- REB1 (DNA-binding protein REB1)
- SAP30 (Sap30p)
- SET4 (Set4p)
- TOD6 (Tod6p)
- TRA1 (histone acetyltransferase TRA1)
- UME1 (Ume1p)
- UTP4 (small subunit rRNA maturation protein UTP4)
- WTM1 (transcriptional modulator)
- WTM2 (transcriptional modulator)
- YNG2 (histone acetyltransferase YNG2)

Complexes and other annotated entities (18):
- CCAAT-binding factor complex: involved in, NAS PMID:16278450
- CLB5-CDC28 kinase complex: involved in, IMP PMID:8319908
- CLB6-CDC28 kinase complex: involved in, IMP PMID:8319908
- General transcription factor TFIIF complex: involved in, IDA PMID:14749386
- IME1-UME6 transcription activation complex: involved in, IEA
- INO80 chromatin remodeling complex: involved in, NAS PMID:10952318
- ISW1a chromatin remodeling complex: involved in, NAS PMID:16468993
- ISW1b chromatin remodeling complex: involved in, NAS PMID:16468993
- ISW2 chromatin remodeling complex: involved in, NAS PMID:17491017
- ISW2 chromatin remodeling complex variant 2: involved in, NAS PMID:17491017
- MBP transcription complex: involved in, NAS PMID:8372350
- Nucleosome, variant HTZ1-HTB1: involved in, NAS PMID:16239141
- Nucleosome, variant HTZ1-HTB2: involved in, NAS PMID:16239141
- PCL9-PHO85 kinase complex: involved in, IDA PMID:19823668
- PIP2-OAF1 transcription factor complex: involved in, IDA PMID:12748191
- SBF transcription complex: involved in, IMP PMID:18268013
- SNT2C histone deacetylase complex: involved in, NAS PMID:23878396
- Swr1 chromatin remodelling complex: involved in, NAS PMID:24034246

GO term: regulation of DNA-templated transcription
Any process that modulates the frequency, rate or extent of cellular DNA-templated transcription.
Identifier: GO:0006355
Synonyms: regulation of cellular transcription, DNA-dependent; regulation of transcription, DNA-dependent; regulation of transcription, DNA-templated
Parent terms: is a regulation of gene expression; is a regulation of RNA biosynthetic process
Regulates: regulates DNA-templated transcription
Child terms with annotated genes: regulation of transcription by galactose (12); regulation of transcription by RNA polymerase I (47); regulation of transcription by RNA polymerase II (509); regulation of transcription by RNA polymerase III (13); regulation of mating-type specific transcription, DNA-templated (8); regulation of DNA-templated transcription elongation (79); negative regulation of DNA-templated transcription (181); positive regulation of DNA-templated transcription (394); carbon catabolite regulation of transcription (9); regulation of transcription by glucose (2); regulation of antisense RNA transcription (6); nitrogen catabolite regulation of transcription (2); regulation of mitochondrial transcription (2); regulation of DNA-templated transcription initiation (46)
